SCFD1
Homo sapiens, miEAA, NPInter mature

microRNAs (63):
- hsa-miR-4263
- hsa-miR-411-3p
- hsa-miR-3182
- hsa-miR-103a-2-5p
- hsa-miR-22-3p
- hsa-miR-618
- hsa-miR-369-3p
- hsa-miR-1252-5p
- hsa-miR-374a-3p
- hsa-miR-1258
- hsa-miR-190a-5p
- hsa-miR-18b-5p
- hsa-miR-3117-3p
- hsa-miR-1183
- hsa-miR-146a-3p
- hsa-miR-374b-3p
- hsa-miR-181a-3p
- hsa-miR-21-3p
- hsa-miR-29a-3p
- hsa-miR-181d-5p
- hsa-miR-26a-2-3p
- hsa-miR-376b-3p
- hsa-miR-324-3p
- hsa-miR-877-3p
- hsa-miR-1208
- hsa-miR-628-3p
- hsa-miR-1236-3p
- hsa-miR-154-3p
- hsa-miR-218-1-3p
- hsa-miR-2116-3p
- hsa-miR-18a-3p
- hsa-miR-1290
- hsa-miR-26b-3p
- hsa-miR-181b-5p
- hsa-miR-23c
- hsa-miR-892c-3p
- hsa-miR-4262
- hsa-miR-190b-5p
- hsa-miR-340-5p
- hsa-miR-1197
- hsa-miR-182-3p
- hsa-miR-410-3p
- hsa-miR-219a-5p
- hsa-miR-1297
- hsa-miR-137-3p
- hsa-miR-651-5p
- hsa-miR-487a-3p
- hsa-miR-1248
- hsa-miR-452-3p
- hsa-miR-186-3p
- hsa-miR-217-5p
- hsa-miR-4261
- hsa-miR-494-3p
- hsa-miR-1279
- hsa-miR-4676-3p
- hsa-miR-379-3p
- hsa-miR-562
- hsa-miR-23b-3p
- hsa-miR-23a-3p
- hsa-miR-181c-3p
- hsa-miR-376a-3p
- hsa-miR-576-3p
- hsa-miR-936
